Relations of Homo sapiens ALYREF in curated interaction databases, through Pathway Commons

ALYREF interacts with ACAD9 (BioGRID) [PMID 32877691]; ACIN1 (BioGRID) [PMID 15998806]; AGR2 (BioGRID) [PMID 30575818]; AKT1 (IntAct/DIP/BioGRID) [PMID 18562279]; ARAF (BioGRID) [PMID 29777862]; ARIH2 (BioGRID) [PMID 31253590]; ARRB1 (IntAct/BioGRID) [PMID 17620599]; ARRB2 (IntAct/BioGRID) [PMID 17620599]; ATF1 (BioGRID) [PMID 35271311]; ATG13 (BioGRID) [PMID 35271311]; ATG16L1 (BioGRID) [PMID 30196744]; ATP6V1E1 (BioGRID) [PMID 22939629]; AUH (BioGRID) [PMID 32877691]; BAG1 (BioGRID) [PMID 34428256, 35831314]; BAP1 (BioGRID) [PMID 32509391, 35446349]; BCLAF1 (IntAct/BioGRID) [PMID 26496610]; BIRC3 (BioGRID) [PMID 30948266]; BMI1 (IntAct/BioGRID) [PMID 34316702]; BRCA1 (BioGRID) [PMID 32989256]; BRD4 (BioGRID) [PMID 31239290, 32416067, 35987950]; BRD7 (BioGRID) [PMID 30940648]; BTRC (BioGRID) [PMID 36199071]; C1QBP (IntAct/BioGRID) [PMID 28565870, 30833792, 32877691, 33961781]; CAND1 (IntAct/BioGRID) [PMID 21145461]; CAPZB (BioGRID) [PMID 35271311].
ALYREF interacts with CASC3 (BioGRID) [PMID 33961781, 35831314]; CBX6 (IntAct) [PMID 21282530]; CBX8 (IntAct/BioGRID) [PMID 21282530]; CCNF (BioGRID) [PMID 33729478, 36114006]; CD274 (BioGRID) [PMID 32941674]; CD81 (BioGRID) [PMID 23463506]; CDK1 (IntAct/BioGRID) [PMID 29128334]; CDK2 (BioGRID) [PMID 25852190]; CDK7 (BioGRID) [PMID 36042349]; CDK9 (BioGRID) [PMID 26209609]; CELF1 (BioGRID) [PMID 29395067]; CENPA (BioGRID) [PMID 34079125]; CEP250 (BioGRID) [PMID 23443559]; CEP63 (IntAct) [PMID 35709258]; CFTR (IntAct) [PMID 29924966]; CHCHD2 (IntAct/BioGRID) [PMID 27173435]; CHD3 (BioGRID) [PMID 28977666]; CHMP4B (BioGRID) [PMID 31586073]; CHTOP (IntAct) [PMID 23299939]; CIT (BioGRID) [PMID 31586073]; CLNS1A (BioGRID) [PMID 35271311]; CLTB (IntAct/BioGRID) [PMID 30833792]; CLTCL1 (BioGRID) [PMID 33961781]; CMTR1 (BioGRID) [PMID 30320910]; COPS5 (IntAct/BioGRID) [PMID 21145461].
ALYREF interacts with COQ2 (IntAct/BioGRID) [PMID 29128334]; COX15 (IntAct/BioGRID) [PMID 29128334]; CPSF6 (BioGRID) [PMID 35271311]; CSNK1E (BioGRID) [PMID 26344197]; CTBP1 (IntAct) [PMID 31041561]; CUL1 (IntAct/BioGRID) [PMID 21145461]; CUL2 (IntAct/BioGRID) [PMID 21145461]; CUL3 (IntAct/BioGRID) [PMID 21145461, 35563538]; CUL4B (BioGRID) [PMID 28225217]; CUL7 (BioGRID) [PMID 24711643]; CYLD (BioGRID) [PMID 27591049]; DAP3 (IntAct/BioGRID) [PMID 30833792]; DDRGK1 (BioGRID) [PMID 32807901]; DDX21 (BioGRID) [PMID 35271311]; DDX23 (BioGRID) [PMID 34079125]; DDX39A (BIND/BioGRID) [PMID 15047853, 17196963]; DDX39B (BIND/IntAct/BioGRID/HPRD) [PMID 11675789, 11979277, 14667819, 15047853, 15998806, 17190602 and 8 more]; DDX3X (BioGRID) [PMID 15998806]; DDX5 (IntAct) [PMID 23143267]; DEK (BioGRID) [PMID 35831314]; DHX9 (BioGRID) [PMID 26344197]; DIRAS2 (BioGRID) [PMID 35173535]; DISC1 (IntAct/BioGRID) [PMID 29961565]; DLGAP4 (BioGRID) [PMID 33961781]; DOT1L (BioGRID) [PMID 20431927].
ALYREF interacts with ECT2 (BioGRID) [PMID 31586073]; EED (BioGRID) [PMID 24457600]; EFTUD2 (BioGRID) [PMID 15998806, 28515276]; EIF4A3 (IntAct/BioGRID) [PMID 14730019, 23084401, 35831314]; ELAVL1 (BioGRID) [PMID 19322201, 29395067]; EMC9 (BioGRID) [PMID 35271311]; EP300 (BioGRID) [PMID 30110629, 33742100]; ERAL1 (IntAct/BioGRID) [PMID 30833792]; ERCC4 (BioGRID) [PMID 22939629]; ERH (IntAct/BioGRID) [PMID 20360068, 30833792]; ESR1 (BioGRID) [PMID 20348541, 23403292, 26487511, 33731348]; ESR2 (BioGRID) [PMID 29509190]; EWSR1 (BioGRID) [PMID 24999758]; EXD2 (BioGRID) [PMID 32877691]; EZH2 (BioGRID) [PMID 27634302, 36517590]; FAM120A (IntAct/BioGRID) [PMID 30833792]; FANCD2 (BioGRID) [PMID 31180492]; FAU (IntAct/BioGRID) [PMID 27173435]; FBXO6 (BioGRID) [PMID 22268729]; FBXW7 (BioGRID) [PMID 33658012]; FGFR1OP2 (IntAct/BioGRID) [PMID 26496610]; FN1 (IntAct/BioGRID) [PMID 19738201]; FOLR1 (BioGRID) [PMID 34185411]; FOXA1 (BioGRID) [PMID 27926873]; FUS (BioGRID) [PMID 35271311].
ALYREF interacts with FYTTD1 (IntAct) [PMID 21814512]; FZR1 (BioGRID) [PMID 33306668]; GABARAPL1 (IntAct) [PMID 20562859]; GABARAPL2 (IntAct) [PMID 20562859]; GATA4 (BioGRID) [PMID 35182466]; GLI1 (BioGRID) [PMID 25609649, 26603838]; GNL1 (BioGRID) [PMID 26344197]; GRK5 (BioGRID) [PMID 22952844]; GRSF1 (BioGRID) [PMID 32877691]; H2AX (IntAct/BioGRID) [PMID 20000738]; H2BC10 (BioGRID) [PMID 34079125]; H2BC4 (BioGRID) [PMID 34079125]; H2BC6 (BioGRID) [PMID 34079125]; H2BC7 (BioGRID) [PMID 34079125]; H2BC8 (BioGRID) [PMID 34079125]; H4C1 (BioGRID) [PMID 30804502]; H4C11 (BioGRID) [PMID 30804502]; H4C12 (BioGRID) [PMID 30804502]; H4C13 (BioGRID) [PMID 30804502]; H4C14 (BioGRID) [PMID 30804502]; H4C15 (BioGRID) [PMID 30804502]; H4C16 (BioGRID) [PMID 30804502]; H4C2 (BioGRID) [PMID 30804502]; H4C3 (BioGRID) [PMID 30804502]; H4C4 (BioGRID) [PMID 30804502].
ALYREF interacts with H4C5 (BioGRID) [PMID 30804502]; H4C6 (BioGRID) [PMID 30804502]; H4C8 (BioGRID) [PMID 30804502]; H4C9 (BioGRID) [PMID 30804502]; HDGF (IntAct/BioGRID) [PMID 21907836]; HDLBP (BioGRID) [PMID 36244648]; HERC4 (BioGRID) [PMID 35831314]; HEXIM1 (BioGRID) [PMID 29845934]; HNRNPA1 (BioGRID) [PMID 22446626, 34079125]; HNRNPC (IntAct) [PMID 11546873]; HNRNPL (IntAct/BioGRID) [PMID 30833792]; HNRNPM (BioGRID) [PMID 22939629]; HNRNPU (IntAct/BioGRID) [PMID 26496610]; HSD17B10 (IntAct/BioGRID) [PMID 29128334]; HSF1 (BioGRID) [PMID 36339263]; HSPA8 (BioGRID) [PMID 32687490]; HSPA9 (BioGRID) [PMID 26344197]; ICAM1 (BioGRID) [PMID 23463506]; IGF2BP3 (BioGRID) [PMID 35031058]; IGSF8 (BioGRID) [PMID 23463506]; IL7R (BioGRID) [PMID 23151878]; ILF2 (BioGRID) [PMID 35831314]; ILK (IntAct/BioGRID) [PMID 25852190]; INO80B (BioGRID) [PMID 28561026]; INSIG2 (BioGRID) [PMID 32322062].
ALYREF interacts with IQGAP1 (BioGRID) [PMID 27684187]; IREB2 (BioGRID) [PMID 33961781]; ITFG1 (BioGRID) [PMID 25437307]; ITGA4 (BioGRID) [PMID 22623428]; IWS1 (BioGRID) [PMID 24462114]; JUN (IntAct) [PMID 25609649]; KIF14 (BioGRID) [PMID 31586073]; KIF20A (BioGRID) [PMID 31586073]; KIF23 (BioGRID) [PMID 31586073]; KIN (BioGRID) [PMID 24140279]; LARP7 (BioGRID) [PMID 29845934]; LEF1 (BioGRID/HPRD) [PMID 9119228]; LMNA (BioGRID) [PMID 25948554, 32344865]; LRRK2 (IntAct) [PMID 31046837]; LSM4 (IntAct/BioGRID) [PMID 27173435]; LSM6 (IntAct/BioGRID) [PMID 27173435]; LSM8 (IntAct/BioGRID) [PMID 27173435]; LUZP4 (BioGRID) [PMID 25662211]; MAGOH (IntAct/BioGRID/HPRD) [PMID 11707413, 23084401]; MAGOHB (BioGRID) [PMID 35831314]; MAP1LC3B (BioGRID) [PMID 31006538]; MAP7 (IntAct/BioGRID) [PMID 30833792]; MAPT (IntAct) [PMID 35063084]; MARK3 (IntAct/BioGRID) [PMID 25852190]; MATR3 (IntAct/BioGRID) [PMID 26496610].
ALYREF interacts with MCAT (BioGRID) [PMID 33961781]; MDH2 (BioGRID) [PMID 32877691]; MEPCE (BioGRID) [PMID 17643375, 29845934]; METTL14 (BioGRID) [PMID 35831314]; METTL17 (BioGRID) [PMID 32877691]; MEX3C (BioGRID) [PMID 28982131]; MGME1 (BioGRID) [PMID 33961781]; MKRN2 (BioGRID) [PMID 33961781]; MRPL1 (IntAct/BioGRID) [PMID 30833792]; MRPL11 (IntAct/BioGRID) [PMID 30833792, 32877691]; MRPL15 (IntAct/BioGRID) [PMID 30833792]; MRPL18 (IntAct/BioGRID) [PMID 30833792]; MRPL27 (IntAct) [PMID 30833792]; MRPL28 (IntAct/BioGRID) [PMID 30833792]; MRPL3 (IntAct/BioGRID) [PMID 30833792]; MRPL30 (IntAct/BioGRID) [PMID 30833792]; MRPL43 (IntAct/BioGRID) [PMID 30833792]; MRPL45 (IntAct/BioGRID) [PMID 30833792]; MRPL49 (IntAct/BioGRID) [PMID 30833792]; MRPL50 (IntAct/BioGRID) [PMID 30833792]; MRPL51 (IntAct/BioGRID) [PMID 30833792]; MRPL52 (IntAct/BioGRID) [PMID 30833792]; MRPL9 (IntAct/BioGRID) [PMID 30833792]; MRPS15 (IntAct/BioGRID) [PMID 30833792]; MRPS16 (IntAct/BioGRID) [PMID 30833792].
ALYREF interacts with MRPS18B (IntAct/BioGRID) [PMID 30833792]; MRPS18C (IntAct/BioGRID) [PMID 30833792]; MRPS2 (IntAct/BioGRID) [PMID 30833792]; MRPS22 (IntAct/BioGRID) [PMID 30833792]; MRPS23 (IntAct/BioGRID) [PMID 30833792]; MRPS25 (IntAct/BioGRID) [PMID 30833792]; MRPS26 (IntAct/BioGRID) [PMID 30833792]; MRPS27 (IntAct/BioGRID) [PMID 30833792]; MRPS28 (IntAct/BioGRID) [PMID 30833792]; MRPS31 (IntAct/BioGRID) [PMID 30833792]; MRPS34 (IntAct/BioGRID) [PMID 30833792]; MRPS35 (IntAct/BioGRID) [PMID 30833792]; MRPS5 (IntAct/BioGRID) [PMID 30833792]; MRPS6 (IntAct/BioGRID) [PMID 30833792]; MRPS7 (IntAct/BioGRID) [PMID 30833792]; MRPS9 (IntAct/BioGRID) [PMID 30833792]; MRRF (BioGRID) [PMID 32877691]; MTERF3 (BioGRID) [PMID 32877691]; MTG2 (BioGRID) [PMID 32877691]; MTRES1 (BioGRID) [PMID 32877691]; MTRFR (BioGRID) [PMID 32877691]; MYC (BioGRID) [PMID 29467282, 35013218, 36424410]; MYCN (BioGRID) [PMID 35013218]; MYH10 (IntAct/BioGRID) [PMID 30833792]; NAA16 (BioGRID) [PMID 26344197].
ALYREF interacts with NANOG (BioGRID) [PMID 26687479]; NAP1L1 (BioGRID) [PMID 26344197]; NBEAL2 (IntAct) [PMID 29187380]; NCBP1 (IntAct/BioGRID/HPRD) [PMID 12093754, 17190602, 18974867, 19262567, 23222130, 32960270]; NCBP2 (IntAct) [PMID 32960270]; NCBP3 (IntAct/BioGRID) [PMID 26496610, 30833792, 32960270, 33961781, 34079125]; NCL (BioGRID) [PMID 27049334]; NEDD1 (BioGRID) [PMID 23443559]; NFX1 (BioGRID) [PMID 31059266]; NGB (BioGRID) [PMID 31405213]; NKX2-1 (BioGRID) [PMID 28192407]; NOP2 (BioGRID) [PMID 26344197]; NR5A1 (BioGRID) [PMID 17190602]; NSD2 (BioGRID) [PMID 31248990]; NTRK1 (BioGRID) [PMID 25921289]; NUDCD2 (BioGRID) [PMID 32665550]; NUMA1 (IntAct/BioGRID) [PMID 30833792]; NUPR1 (BioGRID) [PMID 32780723]; NXF1 (IntAct/BioGRID/HPRD) [PMID 11546874, 12093754, 19165146, 23299939, 35831314]; NXT1 (IntAct) [PMID 19165146]; OASL (IntAct/BioGRID) [PMID 30833792]; OBSL1 (BioGRID) [PMID 24711643]; OLA1 (IntAct/BioGRID) [PMID 27173435]; PABPC1 (BioGRID) [PMID 26344197]; PABPC4 (BioGRID) [PMID 26344197].
ALYREF interacts with PAIP2B (BioGRID) [PMID 33961781]; PAK4 (IntAct) [PMID 29100370]; PAN2 (BioGRID) [PMID 23398456]; PARK7 (IntAct/BioGRID) [PMID 29128334]; PAXIP1 (BioGRID) [PMID 22990118]; PCF11 (BioGRID) [PMID 19110458]; PDHA1 (IntAct/BioGRID) [PMID 29128334]; PDZD8 (BioGRID) [PMID 35271311]; PHB1 (BioGRID) [PMID 27025967]; PIK3R1 (BioGRID) [PMID 26839216]; PLEKHA4 (BioGRID) [PMID 31091453]; POLDIP3 (IntAct/BioGRID) [PMID 30833792]; POLR1G (BioGRID) [PMID 35831314]; POLR2A (BioGRID) [PMID 24462114]; PPIH (IntAct/BioGRID) [PMID 27173435]; PRC1 (BioGRID) [PMID 31586073]; PRMT1 (IntAct/BioGRID) [PMID 30833792, 33961781, 34728620]; PRMT5 (BioGRID) [PMID 33961781]; PRMT8 (IntAct/BioGRID) [PMID 26186194, 28514442, 33961781]; PRNP (IntAct/BioGRID) [PMID 29791485]; PRP4K (BioGRID) [PMID 35271311]; PRPF3 (IntAct/BioGRID) [PMID 27173435]; PRPF4 (IntAct/BioGRID) [PMID 27173435]; PRPF8 (BioGRID) [PMID 28515276]; PSPC1 (BioGRID) [PMID 35271311].
ALYREF interacts with PTBP3 (IntAct) [PMID 22575643]; PTCD3 (IntAct/BioGRID) [PMID 30833792]; PTEN (BioGRID) [PMID 31685992]; PTPN6 (BioGRID) [PMID 28675297]; PXK (IntAct/BioGRID) [PMID 25852190]; PYM1 (BioGRID) [PMID 35831314]; RAD18 (BioGRID) [PMID 31076518]; RAD21 (BioGRID) [PMID 22145905]; RAF1 (BioGRID) [PMID 36244648]; RANBP9 (BioGRID) [PMID 34383978]; RBM15 (BioGRID) [PMID 15998806, 19586903]; RBM15B (BioGRID) [PMID 19586903]; RBM17 (IntAct/BioGRID) [PMID 30833792]; RBM33 (BioGRID) [PMID 35271311]; RBM34 (BioGRID) [PMID 26344197]; RBM39 (BioGRID) [PMID 28302793, 35271311]; RBM42 (BioGRID) [PMID 35271311]; RBM8A (IntAct/BioGRID/HPRD) [PMID 11546873, 12093754, 35271311, 35831314]; RBX1 (BioGRID) [PMID 30349055]; RC3H1 (BioGRID) [PMID 30209976]; RC3H2 (BioGRID) [PMID 30209976]; RECQL4 (BioGRID) [PMID 29229926]; REST (BioGRID) [PMID 27976729]; RHOC (BioGRID) [PMID 31871319]; RIN3 (BioGRID) [PMID 32552912].
ALYREF interacts with RNF113A (BioGRID) [PMID 35819319]; RNF123 (BioGRID) [PMID 29676528]; RNF2 (BioGRID) [PMID 24457600]; RNF20 (BioGRID) [PMID 35831314]; RNF31 (BioGRID) [PMID 27545878]; RNF40 (BioGRID) [PMID 35271311]; RNH1 (IntAct/BioGRID) [PMID 27173435]; RNPS1 (HPRD) [PMID 12093754]; RPL10 (IntAct/BioGRID) [PMID 26496610]; RPL26L1 (IntAct/BioGRID) [PMID 27173435]; RPL32 (IntAct/BioGRID) [PMID 27173435]; RPS16 (BioGRID) [PMID 35271311]; RRP1B (IntAct/BioGRID) [PMID 19710015]; RUNX2 (BioGRID) [PMID 9119228]; SAP18 (BioGRID) [PMID 35831314]; SARNP (BioGRID) [PMID 35831314]; SART3 (IntAct/BioGRID) [PMID 27173435]; SCYL2 (IntAct/BioGRID) [PMID 25852190]; SEC23B (BioGRID) [PMID 35831314]; SEC24C (BioGRID) [PMID 35831314]; SF3A1 (BioGRID) [PMID 35271311]; SF3A2 (BioGRID) [PMID 35271311]; SF3B1 (BioGRID) [PMID 35271311]; SF3B4 (BioGRID) [PMID 22939629]; SFPQ (IntAct/BioGRID) [PMID 28514442].
ALYREF interacts with SIRT7 (BioGRID) [PMID 22586326]; SKIC2 (BioGRID) [PMID 26344197]; SLC26A1 (HPRD) [PMID 11979277]; SMAD4 (BioGRID) [PMID 17190602]; SNRNP70 (BioGRID) [PMID 29802200]; SNRPA (BioGRID) [PMID 35271311]; SNRPB (BioGRID) [PMID 35271311]; SNRPB2 (BioGRID) [PMID 35271311]; SNRPC (BioGRID) [PMID 35271311]; SNRPD2 (IntAct/BioGRID) [PMID 30833792]; SNRPF (BioGRID) [PMID 35271311]; SOAT1 (IntAct/BioGRID) [PMID 29128334]; SOX2 (BioGRID) [PMID 34732716]; SRPK1 (BioGRID) [PMID 25852190]; SRRM1 (BioGRID/HPRD) [PMID 12093754, 15998806, 35831314]; SRRM2 (BioGRID) [PMID 22939629]; SRRT (BioGRID) [PMID 15998806]; SRSF1 (BioGRID) [PMID 15998806, 35831314]; SRSF2 (BioGRID) [PMID 15998806]; SRSF7 (BioGRID) [PMID 15998806]; SSRP1 (BioGRID) [PMID 35271311]; STAU1 (BioGRID) [PMID 23125841, 29395067, 30948266]; SUZ12 (BioGRID) [PMID 24457600]; TACO1 (BioGRID) [PMID 32877691]; TAP1 (IntAct) [PMID 19165146].
ALYREF interacts with THOC1 (IntAct/BioGRID/HPRD) [PMID 11979277, 15998806, 17190602, 19165146, 23299939, 26496610 and 1 more]; THOC2 (IntAct/BioGRID/HPRD) [PMID 11979277, 15998806, 17190602, 23222130, 23299939, 26496610 and 2 more]; THOC3 (BioGRID/HPRD) [PMID 11979277, 15998806, 17190602, 23222130, 35831314]; THOC5 (IntAct/BioGRID) [PMID 15998806, 17190602, 19165146, 23222130, 23299939, 26496610 and 1 more]; THOC6 (BioGRID) [PMID 15998806, 17190602]; THOC7 (IntAct/BioGRID) [PMID 15998806, 17190602, 26496610, 30833792, 35831314]; THRAP3 (IntAct/BioGRID) [PMID 30833792, 35831314]; TLE3 (BioGRID) [PMID 22939629]; TNF (BioGRID) [PMID 27545878]; TNIP2 (BioGRID) [PMID 27609421]; TNPO1 (BioGRID) [PMID 35271311]; TOP1 (BioGRID) [PMID 35271311]; TP53 (BioGRID) [PMID 25144556]; TRIM14 (BioGRID) [PMID 29053956]; TRIM25 (BioGRID) [PMID 29117863]; TRIM31 (BioGRID) [PMID 34650049]; TRIM37 (BioGRID) [PMID 33194618]; TRIM67 (BioGRID) [PMID 36215168]; TRIP12 (BioGRID) [PMID 22939629]; TRIP13 (BioGRID) [PMID 22939629]; TSFM (BioGRID) [PMID 32877691]; TYK2 (BioGRID) [PMID 25852190]; U2AF2 (BioGRID) [PMID 15998806, 26641092]; UBA5 (BioGRID) [PMID 22939629]; UBC (BioGRID) [PMID 16196087].
ALYREF interacts with UBE2I (BioGRID) [PMID 22939629]; UFL1 (BioGRID) [PMID 32807901]; UGGT1 (BioGRID) [PMID 22939629]; UPF1 (IntAct/BioGRID) [PMID 11546874, 35271311, 35831314]; UPF2 (BioGRID/HPRD) [PMID 12093754, 35831314]; UPF3A (IntAct/HPRD) [PMID 11546873, 11546874]; UPF3B (IntAct/BioGRID/HPRD) [PMID 11546873, 12093754, 35831314]; VCAM1 (IntAct/BioGRID) [PMID 19738201, 22623428]; VIRMA (BioGRID) [PMID 15998806, 29507755]; VRK1 (BioGRID) [PMID 28927264]; VRK3 (BioGRID) [PMID 28927264]; WDR35 (BioGRID) [PMID 22939629]; WDR5 (BioGRID) [PMID 33022573]; WDR77 (BioGRID) [PMID 28977470]; WWP2 (BioGRID) [PMID 31048545]; XPNPEP3 (BioGRID) [PMID 33961781]; XPO1 (BioGRID) [PMID 26673895]; XRCC6 (BioGRID) [PMID 30585729]; XRN1 (BioGRID) [PMID 26344197]; YBX1 (IntAct/BioGRID) [PMID 22939629, 25497084]; ZBTB2 (BioGRID) [PMID 33301849]; ZC3H11A (BioGRID) [PMID 35831314]; ZC3H13 (BioGRID) [PMID 15998806]; ZC3H18 (IntAct/BioGRID) [PMID 29298432]; ZC3HAV1 (IntAct/BioGRID) [PMID 29395067, 30833792].
ALYREF interacts with ZNF330 (BioGRID) [PMID 34079125]; ZRANB1 (BioGRID) [PMID 35944360].
ALYREF is in a complex with ACIN1 (CORUM) [PMID 12226669]; AQR (CORUM) [PMID 11991638, 12226669]; BCAS2 (CORUM) [PMID 12226669]; BUD13 (CORUM) [PMID 12226669]; BUD31 (CORUM) [PMID 12226669]; CACTIN (CORUM) [PMID 11991638, 12226669]; CD2BP2 (CORUM) [PMID 12226669]; CDC40 (CORUM) [PMID 11991638, 12226669]; CDC5L (CORUM) [PMID 11991638, 12226669]; CDK12 (CORUM) [PMID 12226669]; CFAP20 (CORUM) [PMID 12226669]; CHTOP (IntAct) [PMID 14681455, 33191911]; CIRBP (CORUM) [PMID 12226669]; CPSF6 (CORUM) [PMID 12226669]; CRNKL1 (CORUM) [PMID 11991638, 12226669]; CTNNBL1 (CORUM) [PMID 12226669]; CWC15 (CORUM) [PMID 11991638, 12226669]; CWC22 (CORUM) [PMID 11991638, 12226669]; CWC27 (CORUM) [PMID 11991638]; DDX17 (CORUM) [PMID 12226669]; DDX23 (CORUM) [PMID 11991638, 12226669]; DDX39A (IntAct) [PMID 14681455, 33191911]; DDX39B (IntAct/CORUM) [PMID 1473001, 12226669, 14681455, 15998806, 33191911]; DDX3X (CORUM) [PMID 12226669]; DDX41 (CORUM) [PMID 11991638, 12226669].
ALYREF is in a complex with DDX46 (CORUM) [PMID 12226669]; DDX5 (CORUM) [PMID 11991638, 12226669]; DEK (CORUM) [PMID 11118221]; DHX15 (CORUM) [PMID 12226669]; DHX16 (CORUM) [PMID 12226669]; DHX35 (CORUM) [PMID 11991638]; DHX38 (CORUM) [PMID 11991638, 12226669]; DHX8 (CORUM) [PMID 11991638, 12226669]; DHX9 (CORUM) [PMID 12226669]; DNAJC8 (CORUM) [PMID 12226669]; EFTUD2 (CORUM) [PMID 11991638, 12226669]; EIF4A3 (CORUM) [PMID 1473001, 11991638, 12226669]; ERH (IntAct) [PMID 14681455, 33191911]; ESS2 (CORUM) [PMID 11991638, 12226669]; FRG1 (CORUM) [PMID 11991638]; FYTTD1 (IntAct) [PMID 14681455, 33191911]; GPATCH1 (CORUM) [PMID 11991638]; HNRNPA1 (CORUM) [PMID 11991638]; HNRNPA2B1 (CORUM) [PMID 11991638]; HNRNPA3 (CORUM) [PMID 11991638]; HNRNPC (CORUM) [PMID 11991638]; HNRNPF (CORUM) [PMID 11991638]; HNRNPH1 (CORUM) [PMID 11991638]; HNRNPK (CORUM) [PMID 11991638]; HNRNPM (CORUM) [PMID 11991638].
ALYREF is in a complex with HNRNPR (CORUM) [PMID 11991638]; HNRNPU (CORUM) [PMID 11991638]; HTATSF1 (CORUM) [PMID 12226669]; IGF2BP3 (CORUM) [PMID 12226669]; IK (CORUM) [PMID 12226669]; ISY1 (CORUM) [PMID 11991638, 12226669]; LSM2 (CORUM) [PMID 11991638, 12226669]; LSM3 (CORUM) [PMID 11991638, 12226669]; LSM4 (CORUM) [PMID 12226669]; LSM6 (CORUM) [PMID 12226669]; LSM7 (CORUM) [PMID 12226669]; LUC7L3 (CORUM) [PMID 12226669]; LUZP4 (IntAct) [PMID 14681455, 33191911]; MAGOH (CORUM) [PMID 1473001, 11991638, 12226669]; MFAP1 (CORUM) [PMID 12226669]; MOV10 (CORUM) [PMID 12226669]; MTREX (CORUM) [PMID 11991638, 12226669]; NCBP1 (CORUM) [PMID 12226669]; NCBP2 (CORUM) [PMID 12226669]; NCBP3 (IntAct) [PMID 14681455, 33191911]; NUDT21 (CORUM) [PMID 12226669]; NXF1 (CORUM) [PMID 12093754]; PABPC1 (CORUM) [PMID 11991638, 12226669]; PAXBP1 (CORUM) [PMID 12226669]; PLRG1 (CORUM) [PMID 11991638, 12226669].
ALYREF is in a complex with PNN (CORUM) [PMID 11991638]; POLDIP3 (IntAct) [PMID 14681455, 33191911]; PPIE (CORUM) [PMID 11991638, 12226669]; PPIH (CORUM) [PMID 12226669]; PPIL1 (CORUM) [PMID 11991638, 12226669]; PPIL2 (CORUM) [PMID 12226669]; PPIL3 (CORUM) [PMID 11991638, 12226669]; PPM1G (CORUM) [PMID 12226669]; PPWD1 (CORUM) [PMID 11991638, 12226669]; PRP4K (CORUM) [PMID 11991638, 12226669]; PRPF18 (CORUM) [PMID 12226669]; PRPF19 (CORUM) [PMID 11991638, 12226669]; PRPF3 (CORUM) [PMID 12226669]; PRPF31 (CORUM) [PMID 12226669]; PRPF4 (CORUM) [PMID 12226669]; PRPF40A (CORUM) [PMID 12226669]; PRPF6 (CORUM) [PMID 11991638, 12226669]; PRPF8 (CORUM) [PMID 11991638, 12226669]; PUF60 (CORUM) [PMID 12226669]; RALY (CORUM) [PMID 11991638]; RBM15 (CORUM) [PMID 12226669]; RBM17 (CORUM) [PMID 12226669]; RBM22 (CORUM) [PMID 11991638, 12226669]; RBM25 (CORUM) [PMID 12226669]; RBM39 (CORUM) [PMID 12226669].
ALYREF is in a complex with RBM8A (CORUM) [PMID 1473001, 11118221, 11991638, 12093754, 12226669]; RBMX (CORUM) [PMID 11991638]; RNPS1 (CORUM) [PMID 1473001, 11118221, 12093754, 12226669]; SARNP (IntAct) [PMID 14681455, 33191911]; SART1 (CORUM) [PMID 11991638, 12226669]; SF1 (CORUM) [PMID 12226669]; SF3A1 (CORUM) [PMID 11991638, 12226669]; SF3A2 (CORUM) [PMID 11991638, 12226669]; SF3A3 (CORUM) [PMID 11991638, 12226669]; SF3B1 (CORUM) [PMID 11991638, 12226669]; SF3B2 (CORUM) [PMID 11991638, 12226669]; SF3B3 (CORUM) [PMID 11991638, 12226669]; SF3B4 (CORUM) [PMID 12226669]; SF3B6 (CORUM) [PMID 12226669]; SLU7 (CORUM) [PMID 11991638, 12226669]; SMNDC1 (CORUM) [PMID 12226669]; SMU1 (CORUM) [PMID 12226669]; SNRNP200 (CORUM) [PMID 11991638, 12226669]; SNRNP27 (CORUM) [PMID 12226669]; SNRNP40 (CORUM) [PMID 11991638, 12226669]; SNRNP70 (CORUM) [PMID 12226669]; SNRPA (CORUM) [PMID 12226669]; SNRPA1 (CORUM) [PMID 11991638, 12226669]; SNRPB (CORUM) [PMID 11991638, 12226669]; SNRPB2 (CORUM) [PMID 11991638, 12226669].
ALYREF is in a complex with SNRPC (CORUM) [PMID 12226669]; SNRPD1 (CORUM) [PMID 11991638, 12226669]; SNRPD2 (CORUM) [PMID 11991638, 12226669]; SNRPD3 (CORUM) [PMID 11991638, 12226669]; SNRPE (CORUM) [PMID 11991638, 12226669]; SNRPF (CORUM) [PMID 11991638, 12226669]; SNRPG (CORUM) [PMID 11991638, 12226669]; SNU13 (CORUM) [PMID 12226669]; SNW1 (CORUM) [PMID 11991638, 12226669]; SPEN (CORUM) [PMID 12226669]; SRRM1 (CORUM) [PMID 1473001, 11118221, 11991638, 12093754, 12226669]; SRRM2 (CORUM) [PMID 11991638, 12226669]; SRRT (CORUM) [PMID 12226669]; SRSF1 (CORUM) [PMID 11991638, 12226669]; SRSF11 (CORUM) [PMID 12226669]; SRSF2 (CORUM) [PMID 12226669]; SRSF3 (CORUM) [PMID 12226669]; SRSF4 (CORUM) [PMID 12226669]; SRSF5 (CORUM) [PMID 12226669]; SRSF6 (CORUM) [PMID 12226669]; SRSF7 (CORUM) [PMID 12226669]; SRSF9 (CORUM) [PMID 12226669]; SYF2 (CORUM) [PMID 11991638, 12226669]; SYNCRIP (CORUM) [PMID 11991638]; TCERG1 (CORUM) [PMID 12226669].
ALYREF is in a complex with TFIP11 (CORUM) [PMID 11991638, 12226669]; THOC1 (IntAct/CORUM) [PMID 12226669, 14681455, 15998806, 33191911]; THOC2 (IntAct/CORUM) [PMID 12226669, 14681455, 15998806, 33191911]; THOC3 (IntAct/CORUM) [PMID 12226669, 14681455, 15998806, 33191911]; THOC5 (IntAct/CORUM) [PMID 12226669, 14681455, 15998806, 33191911]; THOC6 (IntAct/CORUM) [PMID 12226669, 14681455, 15998806, 33191911]; THOC7 (IntAct/CORUM) [PMID 12226669, 14681455, 15998806, 33191911]; TRA2B (CORUM) [PMID 12226669]; TRIR (CORUM) [PMID 12226669]; TXNL4A (CORUM) [PMID 12226669]; U2AF1 (CORUM) [PMID 11991638, 12226669]; U2AF2 (CORUM) [PMID 12226669]; U2SURP (CORUM) [PMID 12226669]; UPF2 (CORUM) [PMID 12093754]; UPF3B (CORUM) [PMID 1473001, 12093754]; USP39 (CORUM) [PMID 12226669]; VIRMA (CORUM) [PMID 12226669]; WBP11 (CORUM) [PMID 12226669]; WDR83 (CORUM) [PMID 11991638]; WTAP (CORUM) [PMID 12226669]; XAB2 (CORUM) [PMID 11991638, 12226669]; ZC3H11A (IntAct) [PMID 14681455, 33191911]; ZCCHC8 (CORUM) [PMID 11991638]; ZNF207 (CORUM) [PMID 12226669].